# PC(15:0/18:1(9Z))

Organism: Homo sapiens
Source: Harmonizome dataset HMDB Metabolites of Enzymes
Set type: metabolite
Association: protein-metabolite associations by manual literature curation
Measurement: association by literature curation

Genes (77):
ABCB4, APOA5, ARFGAP1, ATP10A, ATP10B, ATP10D, ATP11A, ATP11B, ATP11C, ATP8A1, ATP8A2, ATP8B1, ATP8B2, ATP8B3, ATP8B4, ATP9A, BDH1, CEPT1, CHKA, CHPT1, CLC, LCAT, LPCAT1, LPCAT2, LPCAT3,
LRAT, LYPLA1, LYPLA2, MOGAT2, PCTP, PCYT1A, PCYT1B, PEBP1, PEBP4, PEMT, PITPNA, PITPNB, PITPNM1, PITPNM2, PITPNM3, PLA2G10, PLA2G12A, PLA2G12B, PLA2G15, PLA2G1B, PLA2G2A, PLA2G2C, PLA2G2D, PLA2G2E, PLA2G2F,
PLA2G3, PLA2G4A, PLA2G4B, PLA2G4C, PLA2G4D, PLA2G4E, PLA2G4F, PLA2G5, PLA2G6, PLB1, PLCD3, PLD1, PLD2, PLD3, PLD4, PLD6, PLSCR1, PLSCR2, PLSCR3, PLSCR4, PLSCR5, PLTP, PNPLA6, PTDSS1, SCGB1A1,
SGMS1, SGMS2

Link: http://www.hmdb.ca/metabolites/HMDB07939
